Organism: Danio rerio
Source: FishEnrichr library Phenotype GeneRIF
Set type: genes linked to the term through PubMed papers that mention both

Genes (15):
- 192346
- arnt2 (aryl hydrocarbon receptor nuclear translocator 2)
- chd5 (chromodomain helicase DNA binding protein 5)
- cnot8 (CCR4-NOT transcription complex, subunit 8)
- fezf2 (FEZ family zinc finger 2)
- fgf3 (fibroblast growth factor 3)
- lrrk2 (leucine-rich repeat kinase 2)
- nr1h3 (nuclear receptor subfamily 1, group H, member 3)
- nr4a2a (nuclear receptor subfamily 4, group A, member 2a)
- robo2 (roundabout, axon guidance receptor, homolog 2 (Drosophila))
- robo3 (roundabout, axon guidance receptor, homolog 3 (Drosophila))
- sim1a (SIM bHLH transcription factor 1a)
- tcf7l2 (transcription factor 7 like 2)
- trpm7 (transient receptor potential cation channel, subfamily M, member 7)
- zdhhc15b (zDHHC palmitoyltransferase 15b)

Set: dopaminergic neuron differentiation
